Transcription factor: Ptf1a (pancreas specific transcription factor, 1a) (part 2 of 3)
Species: Mus musculus
Database: TFLink, small- and large-scale evidence

Targets, continued:
Gm21985, Gm21992, Gm26566, Gm26596, Gm2663, Gm26920, Gm26938, Gm26965, Gm27029, Gm28036, Gm28042, Gm28043, Gm28044, Gm28539, Gm28557, Gm28778, Gm29394, Gm29427, Gm29609, Gm2a, Gm3086, Gm37240, Gm37988, Gm38303, Gm42688,
Gm42791, Gm42878, Gm42957, Gm43552, Gm43738, Gm44503, Gm4491, Gm4791, Gm4861, Gm49342, Gm49486, Gm49948, Gm5113, Gm5148, Gm527, Gm5444, Gm5464, Gm5475, Gm5617, Gm5627, Gm6133, Gm6525, Gm6658, Gm6899, Gm7008,
Gm973, Gm9758, Gm9776, Gm9903, Gm9918, Gm9925, Gm9936, Gm9945, Gm9949, Gmcl1, Gmds, Gmeb1, Gmeb2, Gmfb, Gmfg, Gmppa, Gmppb, Gmpr2, Gmps, Gna11, Gna12, Gna13, Gna14, Gnai2, Gnai3,
Gnao1, Gnas, Gnat1, Gnat3, Gnb1, Gnb2, Gnb4, Gne, Gng2, Gng4, Gng5, Gng7, Gngt2, Gnl1, Gnl2, Gnl3, Gnpat, Gnpda1, Gnpda2, Gnpnat1, Gns, Golga1, Golga3, Golga7, Golgb1,
Golim4, Golm1, Golm2, Golph3, Golph3l, Golt1b, Gon4l, Gopc, Gorab, Gorasp1, Gorasp2, Gosr1, Gosr2, Got1, Gp2, Gpaa1, Gpalpp1, Gpam, Gpank1, Gpat4, Gpatch1, Gpatch11, Gpatch2, Gpatch2l, Gpatch3,
Gpatch4, Gpatch8, Gpbp1, Gpbp1l1, Gpc1, Gpc5, Gpc6, Gpcpd1, Gpd1, Gpd1l, Gpd2, Gphn, Gphr, Gpi1, Gpkow, Gpld1, Gpn1, Gpn2, Gpn3, Gpr107, Gpr108, Gpr12, Gpr137, Gpr137c, Gpr146,
Gpr155, Gpr157, Gpr160, Gpr162, Gpr17, Gpr176, Gpr180, Gpr19, Gpr35, Gpr39, Gpr62, Gpr85, Gpr88, Gprasp1, Gprasp3, Gprc5b, Gprc5c, Gprin3, Gps2, Gpsm1, Gpsm2, Gpt2, Gpx1, Gpx2, Gpx3,
Gpx4, Gpx7, Gpx8, Gramd1a, Gramd1b, Gramd1c, Gramd2a, Gramd2b, Gramd4, Grap, Grb2, Grb7, Grcc10, Greb1, Grem2, Grhl2, Grhl3, Gria2, Gria4, Grid2, Grid2ip, Grik2, Grik4, Grin2b, Grip1,
Grk2, Grk4, Grk5, Grk6, Grm8, Grn, Grpel1, Grpel2, Grpr, Grtp1, Grwd1, Gsap, Gsdmd, Gse1, Gsk3a, Gsk3b, Gskip, Gsn, Gspt1, Gspt2, Gsr, Gss, Gsta3, Gstcd, Gstk1,
Gstm1, Gstm3, Gstm4, Gstm5, Gstm7, Gsto1, Gsto2, Gstp1, Gstz1, Gtf2a1, Gtf2a2, Gtf2b, Gtf2e1, Gtf2e2, Gtf2f1, Gtf2f2, Gtf2h1, Gtf2h2, Gtf2h3, Gtf2h4, Gtf2i, Gtf2ird1, Gtf2ird2, Gtf3a, Gtf3c1,
Gtf3c2, Gtf3c3, Gtf3c4, Gtf3c5, Gtf3c6, Gtpbp1, Gtpbp10, Gtpbp2, Gtpbp3, Gtpbp4, Gtpbp6, Gtse1, Gucd1, Gucy1a2, Gucy1b2, Guf1, Guk1, Gusb, Gxylt1, Gyg1, Gys1, Gzf1, H13, H1f1, H1f2,
H1f3, H2-K1, H2-Q4, H2ac11, H2ac13, H2ac18, H2ac20, H2ac21, H2ac22, H2ac23, H2ac4, H2ac6, H2ac7, H2ac8, H2aj, H2ax, H2az1, H2az2, H2bc18, H2bc21, H2bc22, H2bc4, H2bc9, H3-3a, H3c1,
H3c2, H4c1, H60b, H6pd, Habp2, Habp4, Hacd2, Hacd3, Hacl1, Hacl2, Hadha, Hadhb, Hagh, Haghl, Hamp2, Hapln1, Harbi1, Hars1, Hars2, Has2, Has3, Hat1, Haus1, Haus2, Haus3,
Haus4, Haus5, Haus6, Haus7, Haus8, Hax1, Hbegf, Hbp1, Hc, Hcar1, Hccs, Hcfc1, Hcfc1r1, Hcfc2, Hcn1, Hcrtr2, Hdac10, Hdac11, Hdac4, Hdac5, Hdac8, Hdac9, Hddc3, Hdgf, Hdgfl2,
Hdhd2, Hdlbp, Heatr1, Heatr3, Heatr5b, Heatr6, Hebp1, Heca, Hectd1, Hectd3, Hectd4, Hecw2, Hells, Helq, Helz, Hemgn, Hepacam2, Herc1, Herc2, Herc3, Herpud1, Herpud2, Hes1, Hes5, Hes6,
Hexd, Hexim1, Hexim2, Hey2, Heyl, Hgfac, Hgs, Hgsnat, Hibadh, Hibch, Hid1, Hif1a, Hif1an, Hif3a, Higd1a, Higd2a, Hikeshi, Hilpda, Hinfp, Hint1, Hint2, Hint3, Hip1, Hip1r, Hipk1,
Hipk3, Hipk4, Hirip3, Hist1h2ap, Hivep1, Hivep2, Hivep3, Hjurp, Hk1, Hk3, Hkdc1, Hlcs, Hlf, Hltf, Hmbox1, Hmbs, Hmces, Hmcn1, Hmg20a, Hmg20b, Hmga1, Hmgb1, Hmgb3, Hmgcl, Hmgcr,
Hmgcs1, Hmgcs2, Hmgn2, Hmgn3, Hmgxb3, Hmgxb4, Hmmr, Hmox1, Hmox2, Hmx1, Hnf1a, Hnf1b, Hnf4a, Hnrnpa0, Hnrnpa1, Hnrnpa2b1, Hnrnpa3, Hnrnpab, Hnrnpc, Hnrnpd, Hnrnpdl, Hnrnpf, Hnrnph1, Hnrnph3, Hnrnpk,
Hnrnpl, Hnrnpll, Hnrnpm, Hnrnpr, Hnrnpu, Hnrnpul1, Homer1, Homer2, Homer3, Homez, Hook1, Hook2, Hook3, Hopx, Hoxa1, Hoxa3, Hoxa4, Hoxa5, Hoxa7, Hoxb2, Hoxb6, Hoxb7, Hoxc12, Hoxc8, Hoxd10,
Hoxd13, Hoxd8, Hp1bp3, Hpcal1, Hpdl, Hpgd, Hpn, Hps1, Hps4, Hps5, Hps6, Hr, Hras, Hrob, Hs1bp3, Hs2st1, Hs3st3b1, Hs6st1, Hs6st2, Hsbp1, Hscb, Hsd17b10, Hsd17b12, Hsd17b13, Hsd17b14,
Hsd17b4, Hsd17b6, Hsd17b7, Hsd3b7, Hsdl1, Hsdl2, Hsf2, Hsp90aa1, Hsp90ab1, Hsp90b1, Hspa13, Hspa14, Hspa1b, Hspa2, Hspa5, Hspa8, Hspa9, Hspb1, Hspb2, Hspb6, Hspb8, Hspbap1, Hspbp1, Hspd1, Hspe1,
Hspg2, Hsph1, Htatsf1, Htr3a, Htra1, Htra2, Hunk, Hus1, Huwe1, Hyal2, Hyal3, Hycc1, Hycc2, Hydin, Hykk, Hyou1, Hypk, Iapp, Iars1, Iars2, Iba57, Ibsp, Ibtk, Ica1, Ice1,
Icmt, Icosl, Id1, Id2, Id3, Id4, Idh1, Idh3a, Idh3b, Idi1, Ido2, Idua, Ier2, Ier3, Ier3ip1, Ier5, Ier5l, Iffo1, Iffo2, Ifi27, Ifi27l2b, Ifi30, Ifi35, Ifitm1, Ifitm2,
Ifitm3, Ifnar1, Ifngr1, Ifnlr1, Ifrd1, Ifrd2, Ift122, Ift20, Ift22, Ift25, Ift27, Ift38, Ift43, Ift46, Ift52, Ift56, Ift57, Ift70a1, Ift70b, Ift74, Ift80, Ift81, Ift88, Iftap, Igbp1,
Igdcc3, Igf1, Igf2bp1, Igf2bp2, Igf2bp3, Igfals, Ighmbp2, Ighv1-67, Igkv6-25, Iglon5, Igsf11, Igsf23, Igsf3, Igsf5, Igsf8, Igsf9, Ik, Ikbip, Ikbkg, Ikzf2, Ikzf5, Il10ra, Il10rb, Il12b, Il13ra1,
Il15, Il15ra, Il17c, Il17rb, Il17rc, Il1r2, Il1rap, Il20, Il22ra1, Il27ra, Il33, Il34, Il3ra, Il4i1, Il4ra, Il6, Il6ra, Il6st, Ildr1, Ilf2, Ilkap, Immp1l, Immp2l, Immt, Imp3,
Imp4, Impa1, Impa2, Impact, Impdh1, Impdh2, Inava, Inca1, Incenp, Inf2, Ing1, Ing2, Ing3, Ing4, Ing5, Inha, Inhca, Inip, Inka1, Inka2, Inmt, Ino80, Ino80b, Ino80c, Ino80d,
Ino80e, Inpp1, Inpp4a, Inpp4b, Inpp5a, Inpp5b, Inpp5e, Inpp5f, Inpp5j, Inpp5k, Inppl1, Insig1, Insig2, Insl6, Insm1, Insr, Insrr, Ints1, Ints10, Ints11, Ints12, Ints13, Ints14, Ints2, Ints3,
Ints4, Ints5, Ints6, Ints6l, Ints8, Ints9, Invs, Ip6k1, Ip6k2, Ipcef1, Ipmk, Ipo11, Ipo13, Ipo4, Ipo5, Ipo7, Ipo8, Ipo9, Ipp, Ippk, Iqcb1, Iqcc, Iqce, Iqcg, Iqch,
Iqck, Iqgap1, Iqgap2, Iqgap3, Iqsec1, Iqub, Irag2, Irak1, Irak1bp1, Irak2, Irak3, Irak4, Ireb2, Irf2, Irf2bp1, Irf2bp2, Irf2bpl, Irf3, Irf5, Irf6, Irf9, Irgm1, Irgm2, Irs3, Irx1,
Isca1, Isca2, Iscu, Isg20, Isg20l2, Isl1, Ism2, Isoc1, Isoc2a, Isoc2b, Ist1, Isyna1, Itch, Itfg1, Itfg2, Itga1, Itga10, Itga2b, Itga6, Itga9, Itgal, Itgav, Itgb1, Itgb1bp1, Itgb3bp,
Itgb4, Itgb5, Itgb8, Itgbl1, Itih2, Itih4, Itm2b, Itpa, Itpk1, Itpr1, Itpr2, Itprid1, Itprid2, Itprip, Itpripl1, Itsn1, Ivd, Ivl, Ivns1abp, Iws1, Iyd, Izumo1, Izumo4, Jade1, Jade2,
Jade3, Jag1, Jagn1, Jak1, Jak2, Jakmip2, Jarid2, Jazf1, Jkamp, Jmjd1c, Jmjd4, Jmjd6, Jmjd7, Jmjd8, Jmy, Josd1, Josd2, Jpt1, Jpt2, Jtb, Jun, Jund, Jup, Kalrn, Kank1,
Kank2, Kansl1, Kansl1l, Kansl2, Kars1, Kat14, Kat2b, Kat5, Kat6a, Kat6b, Kat7, Kat8, Katna1, Katnal1, Katnal2, Katnb1, Katnip, Kazald1, Kazn, Kbtbd12, Kbtbd2, Kbtbd4, Kbtbd6, Kbtbd7, Kcmf1,
Kcna2, Kcna4, Kcna7, Kcnab1, Kcnab3, Kcnb1, Kcnc1, Kcnc3, Kcnd3, Kcne2, Kcne3, Kcng2, Kcnh2, Kcnip1, Kcnip2, Kcnip3, Kcnj10, Kcnj16, Kcnj2, Kcnj3, Kcnj4, Kcnk1, Kcnk12, Kcnk13, Kcnk16,
Kcnk2, Kcnk6, Kcnmb1, Kcnmb2, Kcnmb4, Kcnn2, Kcnq1, Kcp, Kctd1, Kctd10, Kctd12, Kctd13, Kctd14, Kctd15, Kctd18, Kctd19, Kctd2, Kctd20, Kctd3, Kctd5, Kctd6, Kctd7, Kctd8, Kctd9, Kdelr1,
Kdelr3, Kdg4, Kdm1a, Kdm1b, Kdm2b, Kdm3a, Kdm3b, Kdm4a, Kdm4b, Kdm4c, Kdm4d, Kdm5a, Kdm5b, Kdm5c, Kdm7a, Kdm8, Kdsr, Keap1, Khdc4, Khdrbs2, Khk, Khnyn, Khsrp, Kiaa0895, Kiaa1522,
Kidins220, Kif11, Kif12, Kif13a, Kif13b, Kif14, Kif15, Kif16b, Kif17, Kif18a, Kif18b, Kif1b, Kif1c, Kif20a, Kif20b, Kif21a, Kif21b, Kif22, Kif23, Kif24, Kif26b, Kif2a, Kif2c, Kif3a, Kif3b,
Kif6, Kif9, Kifap3, Kifbp, Kifc1, Kifc2, Kifc3, Kifc5b, Kin, Kirrel1, Kirrel2, Kirrel3, Kit, Kitl, Kiz, Klb, Klc1, Klc2, Klc4, Klf11, Klf13, Klf14, Klf15, Klf16, Klf2,
Klf3, Klf7, Klf9, Klhdc10, Klhdc2, Klhdc3, Klhdc4, Klhdc7a, Klhdc8a, Klhdc8b, Klhdc9, Klhl11, Klhl12, Klhl15, Klhl17, Klhl18, Klhl2, Klhl20, Klhl23, Klhl24, Klhl25, Klhl26, Klhl3, Klhl32, Klhl35,
Klhl36, Klhl38, Klhl7, Klk1, Klk1b11, Klk1b24, Klk1b3, Klk1b4, Klk1b5, Klrb1c, Kmt2a, Kmt2b, Kmt2e, Kmt5a, Kmt5b, Kmt5c, Knl1, Knop1, Knstrn, Kntc1, Kpna1, Kpna2, Kpna3, Kpna4, Kpna6,
Kpna7, Kpnb1, Kptn, Krabd3, Krcc1, Kremen1, Kri1, Krit1, Krr1, Krt15, Krt18, Krt222, Krt23, Krt4, Krt7, Krt73, Krt8, Krt80, Krtap10-29, Krtap7-1, Krtap9-1, Krtap9-20, Krtap9-5, Krtcap2, Ksr1,
Ksr2, Kti12, Ktn1, Kxd1, Ky, Kyat1, Kyat3, Kynu, L2hgdh, L3hypdh, L3mbtl1, L3mbtl2, L3mbtl3, Lactb, Lactb2, Lactbl1, Lad1, Lag3, Lama2, Lama5, Lamb3, Lamc1, Lamc3, Lamp1, Lamp5,
Lamtor1, Lamtor2, Lamtor3, Lamtor4, Lamtor5, Lancl1, Laptm4a, Laptm4b, Large1, Large2, Larp1b, Larp4, Larp4b, Larp7, Lars1, Lars2, Las1l, Lasp1, Lats2, Lbh, Lbhd1, Lbr, Lca5, Lca5l, Lcat,
Lck, Lclat1, Lcmt1, Lcmt2, Lcn12, Lcor, Lcorl, Lcp1, Lctl, Ldaf1, Ldah, Ldb1, Ldb3, Ldha, Ldhd, Ldlr, Ldlrad3, Leap2, Lef1, Lemd1, Lemd2, Lemd3, Leng8, Leng9, Leo1,
Lep, Leprot, Letm1, Letm2, Lfng, Lgals1, Lgals12, Lgals3, Lgals3bp, Lgals8, Lgals9, Lgalsl, Lgi4, Lgmn, Lgr6, Lhfpl2, Lhpp, Lhx1, Lhx2, Lhx3, Lhx6, Lias, Liat1, Lifr, Lig1,
Lig3, Lig4, Lima1, Limch1, Limd1, Limd2, Limk1, Limk2, Lims1, Lin28a, Lin37, Lin52, Lin54, Lin7b, Lin7c, Lin9, Lingo1, Lingo2, Lins1, Lipe, Liph, Lipt1, Litaf, Litafd, Lix1,
Lix1l, Llgl1, Llgl2, Llph, Lman1, Lman2, Lman2l, Lmbr1, Lmbr1l, Lmbrd1, Lmbrd2, Lmcd1, Lmf1, Lmf2, Lmln, Lmna, Lmnb1, Lmnb2, Lmo2, Lmo4, Lmo7, Lmtk2, Lmtk3, Lnpep, Lnpk,
Lnx2, Lonp1, Lonp2, Lonrf1, Lonrf3, Lox, Lpar1, Lpar6, Lpcat1, Lpcat3, Lpin1, Lpin2, Lpin3, Lpl, Lpp, Lrat, Lratd1, Lratd2, Lrba, Lrch1, Lrch3, Lrch4, Lrfn4, Lrfn5, Lrguk,
Lrif1, Lrig1, Lrig2, Lrig3, Lrp1, Lrp11, Lrp2bp, Lrp4, Lrp6, Lrp8, Lrpap1, Lrpprc, Lrr1, Lrrc1, Lrrc14, Lrrc15, Lrrc17, Lrrc18, Lrrc2, Lrrc23, Lrrc24, Lrrc26, Lrrc27, Lrrc28, Lrrc30,
Lrrc3c, Lrrc40, Lrrc41, Lrrc42, Lrrc45, Lrrc47, Lrrc49, Lrrc4b, Lrrc51, Lrrc56, Lrrc57, Lrrc58, Lrrc59, Lrrc61, Lrrc66, Lrrc7, Lrrc73, Lrrc74b, Lrrc75a, Lrrc75b, Lrrc8a, Lrrc8b, Lrrc8c, Lrrc8d, Lrrcc1,
Lrrfip1, Lrrfip2, Lrriq3, Lrriq4, Lrrk1, Lrrn1, Lrrn2, Lrrn3, Lrrtm2, Lrrtm3, Lrsam1, Lrtm2, Lrwd1, Lsamp, Lsg1, Lsm1, Lsm10, Lsm11, Lsm12, Lsm14a, Lsm14b, Lsm2, Lsm3, Lsm5, Lsm6,
Lsm7, Lsm8, Lsmem1, Lsr, Lss, Lta4h, Ltb4r2, Ltbp1, Ltbp2, Ltbp4, Ltbr, Ltf, Ltn1, LTO1, Luc7l, Luc7l2, Luc7l3, Lurap1l, Luzp1, Lvrn, Lxn, Ly6e, Lyar, Lyn, Lypd1,
Lypd6, Lypd6b, Lypla1, Lypla2, Lyrm1, Lyrm2, Lyrm4, Lyrm7, Lyset, Lysmd1, Lysmd3, Lysmd4, Lyst, Lyve1, Lyzl6, Lzic, Lztfl1, Lztr1, Lzts1, Lzts2, Lzts3, M6pr, Macf1, Maco1, Macrod1,
Macrod2, Macroh2a2, Mad1l1, Mad2l1, Mad2l1bp, Mad2l2, Madd, Maea, Maf, Maf1, Mafa, Mafb, Maff, Mafk, Mageb3, Maged1, Mageh1, Magi1, Magi2, Magi3, Magoh, Magohb, Maip1, Mak16, Malsu1,
Malt1, Mamdc4, Maml1, Maml2, Mamstr, Man1a, Man1b1, Man1c1, Man2a1, Man2b1, Man2c1, Manbal, Manea, Manf, Map1a, Map1b, Map1lc3a, Map1lc3b, Map2, Map2k1, Map2k2, Map2k3, Map2k4, Map2k5, Map2k6,
Map2k7, Map3k1, Map3k10, Map3k11, Map3k12, Map3k14, Map3k2, Map3k3, Map3k4, Map3k5, Map3k6, Map3k7, Map3k8, Map3k9, Map4, Map4k1, Map4k2, Map4k3, Map4k4, Map4k5, Map7, Map7d1, Map9, Mapda, Mapk1,
Mapk10, Mapk14, Mapk15, Mapk1ip1l, Mapk3, Mapk4, Mapk6, Mapk7, Mapk8, Mapk8ip1, Mapk9, Mapkap1, Mapkapk2, Mapkapk3, Mapkapk5, Mapre1, Mapre2, Mapre3, Mapt, Marchf2, Marchf3, Marchf5, Marchf6, Marchf7, Marchf8,
Marchf9, Marcks, Marf1, Mark2, Mark3, Mark4, Mars1, Mars2, Marveld3, Maskbp3, Mast1, Mast2, Mast3, Mast4, Mastl, Mat1a, Mat2a, Mat2b, Matcap1, Matk, Matn4, Matr3, Mau2, Max, Mbd3,
Mbd4, Mbd5, Mbd6, Mbip, Mblac1, Mblac2, Mbnl1, Mbnl2, Mboat2, Mboat7, Mbtd1, Mbtps1, Mc3r, Mc5r, Mcat, Mcc, Mccc1, Mccc2, Mcee, Mcf2l, Mcfd2, Mcl1, Mcm10, Mcm2, Mcm3,
Mcm3ap, Mcm4, Mcm6, Mcm7, Mcm8, Mcmbp, Mcoln1, Mcph1, Mcrip2, Mcrs1, Mctp1, Mctp2, Mcts1, Mcu, Mcub, Mcur1, Mdc1, Mdga2, Mdh1, Mdh1b, Mdh2, Mdm2, Mdm4, Mdn1, Mdp1,
Me2, Mea1, Meaf6, Meak7, Mecom, Mecp2, Mecr, Med1, Med13, Med13l, Med14, Med15, Med16, Med17, Med18, Med19, Med20, Med21, Med22, Med24, Med25, Med26, Med27, Med28, Med29,
Med4, Med6, Med7, Med9, Mef2a, Mef2b, Mef2c, Mef2d, Megf11, Megf8, Megf9, Mei4, Meig1, Meiob, Meis1, Meis2, Melk, Memo1, Men1, Meox2, Mepce, Mertk, Mesd, Met, Metap1,
Metap1d, Metap2, Metrnl, Mettl1, Mettl13, Mettl14, Mettl15, Mettl16, Mettl18, Mettl2, Mettl21a, Mettl22, Mettl23, Mettl25, Mettl25b, Mettl26, Mettl27, Mettl28, Mettl3, Mettl4, Mettl5, Mettl6, Mettl8, Mettl9, Mex3a,
Mex3d, Mfap1a, Mfap1b, Mfap4, Mfhas1, Mfn1, Mfn2, Mfng, Mfsd1, Mfsd11, Mfsd12, Mfsd2a, Mfsd2b, Mfsd6, Mfsd6l, Mga, Mgat1, Mgat2, Mgat4a, Mgat4b, Mgat4c, Mgat5, Mgat5b, Mgll, Mgme1,
Mgmt, Mgrn1, Mgst1, Mgst3, Mia, Mia2, Mia3, Mib1, Mical1, Mical2, Micall1, Micall2, Micos10, Micos13, Micu1, Micu2, Mid1, Mid1ip1, Mid2, Mideas, Mief1, Mief2, Mier1, Mier2, Mier3,
Mif, Mif4gd, Miga2, Miip, Mims1, Mims2, Minar2, Mindy1, Mindy2, Mindy3, Mindy4, Mink1, Mipep, Mipol1, Misp, Misp3, Mitd1, Mki67, Mkks, Mkln1, Mknk1, Mknk2, Mkrn1, Mkrn2, Mkrn2os,
Mkrn3, Mks1, Mkx, Mlc1, Mlec, Mlf2, Mlh1, Mllt1, Mllt10, Mllt11, Mllt3, Mllt6, Mlph, Mlst8, Mlx, Mlxip, Mlxipl, Mlycd, Mmaa, Mmachc, Mmadhc, Mmd, Mmd2, Mmgt2, Mmp11,
Mmp14, Mmp15, Mmp19, Mms19, Mms22l, Mmut, Mnat1, Mnd1, Mnmip1, Mns1, Mnt, Mnx1, Moap1, Mob1a, Mob1b, Mob2, Mob3a, Mob3c, Mob4, Mocs1, Mocs2, Mocs3, Mogs, Mok, Mon1b,
Mon2, Morc1, Morc2a, Morc4, Morf4l1, Morf4l2, Morn1, Mospd1, Mospd2, Mospd3, Mov10, Mpc1, Mpc2, Mpdu1, Mpdz, Mpg, Mphosph10, Mphosph8, Mphosph9, Mpi, Mplkip, Mpnd, Mpp1, Mpp2, Mpp3,
Mpp7, Mppe1, Mpped2, Mprip, Mpst, Mpv17, Mpv17l, Mpv17l2, Mpz, Mpzl1, Mpzl2, Mpzl3, Mras, Mrc1, Mrc2, Mre11a, Mreg, Mrfap1, Mrgbp, Mrgpre, Mri1, Mrln, Mrm1, Mrm2, Mrm3,
Mrnip, Mro, Mroh1, Mroh3, Mroh5, Mroh7, Mroh8, Mrpl1, Mrpl10, Mrpl11, Mrpl12, Mrpl13, Mrpl14, Mrpl15, Mrpl16, Mrpl17, Mrpl18, Mrpl19, Mrpl2, Mrpl20, Mrpl21, Mrpl22, Mrpl23, Mrpl24, Mrpl27,
Mrpl28, Mrpl3, Mrpl30, Mrpl32, Mrpl34, Mrpl35, Mrpl37, Mrpl38, Mrpl39, Mrpl4, Mrpl41, Mrpl43, Mrpl44, Mrpl45, Mrpl46, Mrpl48, Mrpl50, Mrpl51, Mrpl52, Mrpl53, Mrpl55, Mrpl57, Mrpl58, Mrpl9, Mrps11,
Mrps12, Mrps14, Mrps15, Mrps16, Mrps17, Mrps18a, Mrps18c, Mrps21, Mrps22, Mrps23, Mrps24, Mrps26, Mrps28, Mrps30, Mrps31, Mrps33, Mrps34, Mrps5, Mrps7, Mrps9, Mrrf, Mrs2, Mrtfa, Mrtfb, Mrto4,
Ms4a5, Ms4a6c, Msantd1, Msantd2, Msh2, Msh3, Msh5, Msh6, Msi1, Msl2, Msl3, Msl3l2, Msmo1, Msrb1, Msrb2, Msto1, Mt-Cyb, Mt1, Mt2, Mt3, Mta3, Mtap, Mtarc2, Mtbp, Mtch1,
Mtch2, Mtcl1, Mtcl2, Mtcp1, Mtdh, Mterf2, Mterf3, Mterf4, Mtf1, Mtf2, Mtfp1, Mtfr1, Mtfr1l, Mtfr2, Mtg1, Mtg2, Mthfd1, Mthfd2, Mthfsd, Mthfsl, Mtif2, Mtif3, Mtln, Mtm1, Mtmr1,
Mtmr10, Mtmr12, Mtmr14, Mtmr3, Mtmr6, Mtmr7, Mtmr9, Mtnap1, Mtnd1, Mtnd2, Mtnd5, Mtnd6, Mtnr1a, Mto1, Mtor, Mtpap, Mtpn, Mtr, Mtres1, Mtrex, Mtrf1, Mtrf1l, Mtss1, Mtss2, Mttp,
Mturn, Mtus1, Mtx1, Muc1, Mul1, Mus81, Mutyh, Mvb12a, Mvb12b, Mvd, Mvk, Mxd1, Mxd3, Mxd4, Mxi1, Mxra7, Myb, Mybbp1a, Mybl2, Mybpc1, Mybphl, Myc, Mycbp, Mycbp2, Mycl,
Mycn, Myd88, Mydgf, Myef2, Myg1, Myh10, Myh13, Myh14, Myh3, Myh9, Myl12a, Myl12b, Myl2, Myl4, Myl6, Myl6b, Mylip, Mylk, Mylk2, Mynn, Myo10, Myo15b, Myo18a, Myo1b, Myo1c,
Myo1d, Myo1e, Myo1h, Myo3b, Myo5a, Myo5b, Myo5c, Myo6, Myo7a, Myo9a, Myo9b, Myocos, Myom3, Myorg, Mypop, Myrip, Mysm1, Myt1, Mzf1, Mzt1, Mzt2, N4bp1, N4bp2, N4bp2l1, N4bp2l2,
N4bp3, Naa12, Naa15, Naa16, Naa20, Naa25, Naa30, Naa35, Naa38, Naa40, Naa50, Naa60, Nab1, Nabp1, Nabp2, Naca, Nacad, Nacc1, Nacc2, Nadk, Nadk2, Nadsyn1, Naf1, Naga, Nagk,
Naglu, Nagpa, Naip2, Nalcn, Nampt, Nanos1, Nans, Nap1l1, Nap1l3, Nap1l4, Nap1l5, Napa, Napb, Napepld, Napg, Naprt, Narf, Nars1, Nars2, Nasp, Nat10, Nat2, Nat8f1, Nat8l, Nat9,
Natd1, Nav1, Nav2, Nav3, Naxd, Naxe, Nbdy, Nbea, Nbeal1, Nbeal2, Nbl1, Nbn, Nbr1, Ncald, Ncapd2, Ncapg, Ncapg2, Ncaph, Ncaph2, Ncbp2, Ncbp2as2, Ncbp3, Ncdn, Nceh1, Ncf2,
Nck1, Nck2, Nckap1, Nckap5, Ncln, Ncoa2, Ncoa4, Ncoa5, Ncoa6, Ncoa7, Ncor2, Ncstn, Ndc1, Ndc80, Nde1, Ndel1, Ndfip1, Ndfip2, Ndor1, Ndrg1, Ndrg3, Ndrg4, Ndst3, Ndst4, Ndufa1,
Ndufa10, Ndufa11, Ndufa12, Ndufa13, Ndufa2, Ndufa3, Ndufa5, Ndufa6, Ndufa7, Ndufa9, Ndufaf1, Ndufaf2, Ndufaf3, Ndufaf4, Ndufaf5, Ndufaf6, Ndufaf7, Ndufaf8, Ndufb10, Ndufb11, Ndufb2, Ndufb3, Ndufb4, Ndufb5, Ndufb6,
Ndufb8, Ndufc1, Ndufc2, Ndufs1, Ndufs2, Ndufs3, Ndufs4, Ndufs5, Ndufs6, Ndufs7, Ndufv1, Ndufv2, Neb, Necab2, Necap1, Necap2, Nectin2, Nectin3, Nectin4, Nedd1, Nedd4, Nedd4l, Nedd8, Neil1, Neil3,
Nek1, Nek2, Nek4, Nek6, Nek9, Nelfa, Nelfb, Nelfcd, Nemf, Nemp1, Nemp2, Nepn, Nes, Net1, Neu1, Neu2, Neu3, Neurl1a, Neurl1b, Neurl2, Neurl4, Neurod1, Neurog2, Nexmif, Nexn,
Nf1, Nf2, Nfam1, Nfasc, Nfat5, Nfatc2, Nfatc2ip, Nfatc3, Nfe2l1, Nfe2l2, Nfe2l3, Nfia, Nfib, Nfic, Nfil3, Nfix, Nfkb1, Nfkb2, Nfkbia, Nfkbib, Nfkbid, Nfkbil1, Nfkbiz, Nfrkb, Nfs1,
Nfu1, Nfx1, Nfxl1, Nfya, Nfyb, Nfyc, Ngdn, Ngef, Ngly1, Ngrn, Nhej1, Nherf1, Nhlh1, Nhlh2, Nhlrc1, Nhlrc2, Nhlrc3, Nhsl1, Niban1, Niban2, Nicn1, Nicol1, Nid2, Nif3l1, Nifk,
Nim1k, Ninj1, Ninl, Nip7, Nipal1, Nipal2, Nipal3, Nipbl, Nipsnap2, Nipsnap3b, Nisch, Nit1, Nkain1, Nkain2, Nkain4, Nkapd1, Nkiras1, Nkiras2, Nkrf, Nktr, Nkx2-2, Nkx2-4, Nkx3-2, Nle1, Nlgn1,
Nlgn2, Nlk, Nln, Nmb, Nmbr, Nmd3, Nme1, Nme2, Nme3, Nme5, Nme6, Nme7, Nmi, Nmnat1, Nmnat3, Nmral1, Nmrk1, Nmt1, Nmt2, Nmur1, Nnt, Noa1, Noazfp, Nob1, Noc2l,
Noc4l, Noct, Nod1, Nod2, Nol10, Nol11, Nol12, Nol3, Nol4, Nol4l, Nol6, Nol7, Nol8, Nolc1, Nom1, Nono, Nop10, Nop14, Nop16, Nop56, Nop58, Nop9, Nopchap1, Nos1ap, Nosip,
Notch1, Notum, Nova1, Nova2, Npas2, Npat, Npc1, Npc2, Npcd, Npepl1, Npepps, Npff, Npffr2, Nphs1, Npm1, Npr1, Nprl2, Nprl3, Npsr1, Nptn, Npy1r, Npy2r, Npy4r, Nqo1, Nqo2,
Nr0b2, Nr1d2, Nr1h2, Nr1h3, Nr1h4, Nr2c1, Nr2c2, Nr2c2ap, Nr2e3, Nr2f1, Nr2f6, Nr3c2, Nr4a1, Nr4a2, Nr4a3, Nr5a1, Nr5a2, Nr6a1, Nradd, Nrarp, Nrbf2, Nrbp1, Nrdc, Nrde2, Nrep,
Nrf1, Nrg4, Nrip1, Nrip2, Nrm, Nrp2, Nrtn, Nrxn1, Nrxn2, Nrxn3, Nsd2, Nsd3, Nsdhl, Nsf, Nsfl1c, Nsg1, Nsg2, Nsl1, Nsmaf, Nsmce1, Nsmce4a, Nsrp1, Nsun2, Nsun3, Nsun4,
Nsun5, Nsun6, Nt5c, Nt5c2, Nt5c3, Nt5c3b, Nt5dc1, Nt5dc3, Nt5m, Ntan1, Ntaq1, Nthl1, Ntm, Ntmt1, Ntn1, Ntn3, Ntng1, Ntpcr, Nuak1, Nuak2, Nub1, Nubp1, Nubp2, Nucb1, Nucleolin,
Nudc, Nudcd1, Nudcd2, Nudcd3, Nudt1, Nudt13, Nudt16l1, Nudt19, Nudt2, Nudt21, Nudt22, Nudt3, Nudt4, Nudt5, Nudt6, Nudt7, Nudt8, Nudt9, Nuf2, Nufip1, Nufip2, Nuggc, Numa1, Numb, Numbl,
Nup107, Nup133, Nup153, Nup155, Nup188, Nup205, Nup210, Nup214, Nup35, Nup37, Nup42, Nup43, Nup50, Nup54, Nup58, Nup85, Nup88, Nup93, Nupr1, Nupr2, Nus1, Nusap1, Nutf2, Nvl, Nwd1,
Nxf1, Nxn, Nxpe2, Nxpe3, Nxph2, Nxt1, Nxt2, Nyap2, Oacyl, Oaf, Oard1, Oas1b, Oas1c, Oasl1, Oat, Oaz1, Obi1, Obsl1, Ocel1, Ociad1, Ociad2, Ocln, Odad1, Odad3, Odc1,
Odf2, Odf2l, Odr4, Ogdh, Ogfod1, Ogfod3, Ogfrl1, Ogg1, Oip5, Ola1, Olfml2b, Oma1, Omg, Omp, Onecut1, Opa1, Opa3, Opalin, Opcml, Oplah, Opn1sw, Optc, Or10ak8, Or13a25, Or1d2,
Or2av9, Or2t43, Or2w3b, Or3a4, Or52a24, Or52b3, Orai1, Orai2, Orai3, Orc1, Orc2, Orc3, Orc4, Orc5, Ormdl1, Ormdl2, Ormdl3, Os9, Osbp, Osbpl10, Osbpl11, Osbpl1a, Osbpl2, Osbpl3, Osbpl6,
Osbpl8, Osbpl9, Oscp1, Oser1, Osgep, Osgepl1, Osgin1, Osgin2, Ost4, Ostc, Ostf1, Ostm1, Otoa, Otop2, Otop3, Otos, Otub1, Otub2, Otud1, Otud3, Otud4, Otud5, Otud6b, Otud7b, Otulin,
Otulinl, Ovca2, Ovgp1, Ovol1, Ovol2, Oxa1l, Oxld1, Oxnad1, Oxr1, Oxsm, Oxsr1, P2rx1, P2rx3, P2rx4, P2rx6, P2ry14, P2ry2, P2ry6, P3h1, P3h2, P3h3, P4ha1, P4ha2, P4hb, P4htm,
Pa2g4, Pabir1, Pabir2, Pabpc1l, Pabpc4, Pabpc4l, Pabpn1, Pacc1, Pacrg, Pacrgl, Pacs1, Pacs2, Pacsin2, Pacsin3, Padi2, Paf1, Pafah1b1, Pafah1b2, Pafah1b3, Pafah2, Pag1, Pagr1a, Pagr1b, Pah, Paics,
Paip2, Paip2b, Pak1ip1, Pak4, Pak5, Pakap, Palb2, Palld, Palmd, Pals1, Pals2, Pam, Pam16, Pamr1, Pan2, Pan3, Pank1, Pank2, Pank3, Pank4, Panx2, Papolg, Pappa2, Papss1, Paqr4,
Paqr5, Paqr7, Pard3, Pard6a, Pard6b, Pard6g, Parg, Park7, Parl, Parm1, Parn, Parp10, Parp11, Parp16, Parp2, Parp4, Parp6, Parp8, Parpbp, Pars2, Parva, Parvb, Pask, Pate2, Patj,
Patl1, Patz1, Pax6, Paxbp1, Paxip1, Paxx, Pbdc1, Pbk, Pbld1, Pbld2, Pbrm1, Pbx1, Pbx3, Pbxip1, Pcbd1, Pcbd2, Pcbp2, Pcbp3, Pcbp4, Pcca, Pccb, Pcdh1, Pcdh10, Pcdh15, Pcdh18,
Pcdh19, Pcdh9, Pcdhb11, Pcdhgc3, Pcdhgc5, Pced1a, Pcf11, Pcgf1, Pcgf2, Pcgf3, Pcif1, Pck2, Pclaf, Pclo, Pcm1, Pcmt1, Pcmtd1, Pcmtd2, Pcna, Pcnp, Pcnt, Pcnx3, Pcnx4, Pcolce, Pcolce2,
Pcp4, Pcp4l1, Pcsk1n, Pcsk2, Pcsk4, Pcsk7, Pctp, Pcx, Pcyox1, Pcyox1l, Pcyt1a, Pcyt2, Pdap1, Pdcd10, Pdcd11, Pdcd1lg2, Pdcd2, Pdcd2l, Pdcd4, Pdcd5, Pdcd6, Pdcd6ip, Pdcd7, Pdcl, Pdcl3,
Pde10a, Pde12, Pde1a, Pde1c, Pde3b, Pde4a, Pde4b, Pde4d, Pde4dip, Pde5a, Pde6d, Pde7a, Pde8a, Pde8b, Pdgfa, Pdgfb, Pdgfd, Pdgfra, Pdhb, Pdhx, Pdia2, Pdia3, Pdia5, Pdik1l, Pdk1,
Pdk2, Pdk3, Pdk4, Pdlim1, Pdlim2, Pdlim3, Pdlim4, Pdlim5, Pdlim7, Pdp1, Pdp2, Pdpk1, Pdpr, Pdrg1, Pds5a, Pds5b, Pdss1, Pdss2, Pdx1, Pdxdc1, Pdxk, Pdxp, Pdzd11, Pdzd2, Pdzd7,
Pdzd8, Pdzd9, Pdzk1, Pdzrn3, Pdzrn4, Pea15a, Peak1, Pebp1, Pecr, Peds1, Pef1, Peli1, Peli3, Pelo, Pelp1, Pemt, Pepd, Pepf, Per1, Per2, Per3, Perm1, Perp, Pes1, Pet100,
Pet117, Pex1, Pex10, Pex11a, Pex11b, Pex11g, Pex12, Pex13, Pex14, Pex16, Pex19, Pex26, Pex3, Pex5, Pex6, Pex7, Pfas, Pfdn1, Pfdn2, Pfdn4, Pfdn5, Pfkfb1, Pfkfb2, Pfkfb4, Pfkl,
Pfkm, Pfn1, Pfn2, Pfn4, Pgam1, Pgap1, Pgap2, Pgap6, Pgbd1, Pgbd5, Pgd, Pgf, Pggt1b, Pgk1, Pgls, Pgm1, Pgm2l1, Pgm3, Pgp, Pgpep1, Pgpep1l, Pgrmc1, Pgrmc2, Pgs1, Phactr1,
Phactr2, Phactr4, Phax, Phb1, Phb2, Phc2, Pheta1, Pheta2, Phf10, Phf12, Phf13, Phf14, Phf19, Phf20, Phf20l1, Phf21a, Phf21b, Phf3, Phf5a, Phf6, Phf8, Phgdh, Phip, Phkg1, Phkg2,
Phlda1, Phldb1, Phldb2, Phldb3, Phlpp1, Phlpp2, Phospho2, Phox2b, Phpt1, Phrf1, Phtf1, Phtf2, Phxr2, Phyh, Phyhip, Phykpl, Pi4k2a, Pi4k2b, Pi4ka, Pias1, Pias2, Pias3, Pias4, Picalm, Pick1,
Pierce2, Piezo1, Pif1, Piga, Pigb, Pigc, Pigf, Pigh, Pigk, Pigl, Pigm, Pigo, Pigs, Pigu, Pigx, Pigyl, Pigz, Pih1d1, Pih1d2, Pik3ap1, Pik3c2g, Pik3ca, Pik3cb, Pik3ip1, Pik3r1,
Pik3r2, Pik3r3, Pik3r4, Pikfyve, Pim2, Pim3, Pin1rt1, Pin4, Pink1, Pinlyp, Pinx1, Pip4k2b, Pip4k2c, Pip4p1, Pip4p2, Pip5k1a, Pip5k1b, Pip5k1c, Pip5kl1, Pipox, Pir, Pisd, Pithd1, Pitpna, Pitpnb,
Pitpnc1, Pitpnm1, Pitpnm2, Pitrm1, Pitx3, Piwil4, Pja2, Pjvk, Pkd1, Pkd1l2, Pkd2, Pkd2l2, Pkdcc, Pkhd1, Pkhd1l1, Pkia, Pkig, Pkm, Pkmyt1, Pkn1, Pkn2, Pkn3, Pknox1, Pknox2, Pkp2,
Pkp4, Pla1a, Pla2g15, Pla2g1b, Pla2g4a, Pla2g6, Pla2r1, Plaat5, Plac1, Plag1, Plagl1, Plagl2, Plau, Plb1, Plcb2, Plcb4, Plcd3, Plcl1, Plcl2, Plcxd1, Plcxd2, Pld1, Pld2, Pld3, Pld4,
Plec, Plekha2, Plekha4, Plekha5, Plekha6, Plekha7, Plekha8, Plekhb1, Plekhf1, Plekhf2, Plekhg2, Plekhg3, Plekhg5, Plekhh2, Plekhh3, Plekhm1, Plekhm2, Plekhm3, Plekhs1, Plgrkt, Plin2, Plin3, Plk1, Plk2, Plk3,
Plk4, Plod2, Plpp3, Plpp4, Plpp5, Plpp6, Plpp7, Plppr1, Plppr2, Plppr4, Plrg1, Pls1, Pls3, Plscr3, Plxna1, Plxna2, Plxna3, Plxnb1, Plxnd1, Pm20d1, Pm20d2, Pmepa1, Pmf1, Pmm1, Pmm2,
Pmp2, Pmp22, Pmpcb, Pms1, Pms2, Pmvk, Pnisr, Pnkd, Pnkp, Pnlip, Pnliprp1, Pnliprp2, Pnma1, Pnma8a, Pnma8b, Pnn, Pno1, Pnp, Pnpla2, Pnpla7, Pnpla8, Pnpt1, Pnrc1, Pnrc2, Poc1a,
Poc1b, Poc5, Podxl, Podxl2, Pofut1, Pofut2, Pogk, Poglut1, Poglut2, Pogz, Pola2, Polb, Pold2, Pold3, Pold4, Poldip2, Poldip3, Pole2, Pole3, Polg, Polg2, Polh, Poli, Polk, Poll,
Polm, Poln, Polq, Polr1a, Polr1d, Polr1e, Polr1f, Polr1h, Polr1has, Polr2a, Polr2b, Polr2e, Polr2f, Polr2g, Polr2h, Polr2i, Polr2j, Polr2k, Polr2m, Polr3b, Polr3c, Polr3d, Polr3e, Polr3f, Polr3g,
Polr3gl, Polr3k, Pom121, Pomgnt1, Pomgnt2, Pomp, Pon2, Pon3, Pop1, Pop4, Pop5, Pop7, Por, Pot1a, Pou2af3, Pou2f1, Pou2f2, Pou3f1, Pou3f2, Pou4f1, Pou6f1, Ppan, Ppara, Ppard, Ppargc1a,
Ppat, Ppcs, Ppdpf, Ppfia1, Ppfia3, Ppfia4, Ppfibp2, Pphln1, Ppia, Ppib, Ppid, Ppie, Ppig, Ppih, Ppil1, Ppil2, Ppil3, Ppip5k1, Ppip5k2, Ppl, Ppm1a, Ppm1b, Ppm1d, Ppm1e, Ppm1f,
Ppm1g, Ppm1h, Ppm1j, Ppm1k, Ppm1l, Ppme1, Ppox, Ppp1cb, Ppp1cc, Ppp1r11, Ppp1r12a, Ppp1r12b, Ppp1r12c, Ppp1r14a, Ppp1r14b, Ppp1r14c, Ppp1r15a, Ppp1r16a, Ppp1r17, Ppp1r1b, Ppp1r2, Ppp1r21, Ppp1r35, Ppp1r37, Ppp1r3c,
Ppp1r3d, Ppp1r3e, Ppp1r3f, Ppp1r7, Ppp1r8, Ppp1r9a, Ppp1r9b, Ppp2ca, Ppp2r1a, Ppp2r2a, Ppp2r2b, Ppp2r2d, Ppp2r3a, Ppp2r3c, Ppp2r3d, Ppp2r5a, Ppp2r5b, Ppp2r5c, Ppp2r5d, Ppp2r5e, Ppp3ca, Ppp3cb, Ppp3cc, Ppp3r1, Ppp4c,
Ppp4r1, Ppp4r3a, Ppp4r3b, Ppp4r4, Ppp5c, Ppp6c, Ppp6r1, Ppp6r3, Pprc1, Ppt1, Ppt2, Pptc7, Ppy, Pqbp1, Pradc1, Praf2, Prag1, Pramel12, Prc1, Prcc, Prcd, Prdm10, Prdm11, Prdm13, Prdm15,
Prdm16, Prdm2, Prdm4, Prdm9, Prdx1, Prdx2, Prdx3, Prdx5, Prdx6, Preb, Prelid1, Prelid3a, Prelid3b, Prepl, Prex1, Prex2, Prickle2, Prickle3, Prim1, Prim2, Primpol, Prkaa1, Prkaa2, Prkab1, Prkab2,
Prkaca, Prkacb, Prkag1, Prkag2, Prkag3, Prkar1a, Prkar1b, Prkar2a, Prkar2b, Prkca, Prkcd, Prkce, Prkch, Prkci, Prkcsh, Prkd1, Prkd2, Prkdc, Prkn, Prkra, Prkrip1, Prmt3, Prmt5, Prmt6, Prmt7,
Prmt8, Prob1, Prodh, Prodh2, Prok2, Prom1, Prom2, Prorp, Prorsd1, Proser1, Proser3, Prpf18, Prpf19, Prpf3, Prpf31, Prpf38a, Prpf38b, Prpf4, Prpf40a, Prpf40b, Prpf4b, Prpf6, Prpf8, Prps1l3, Prpsap1,
Prpsap2, Prr12, Prr13, Prr14, Prr15l, Prr3, Prr5l, Prrc1, Prrc2a, Prrc2b, Prrg1, Prrg2, Prss1, Prss1l, Prss2, Prss23, Prss3, Prss36, Prss3b, Prss3l, Prss53, Prss59, Prss8, Prune1, Prxl2a,
Prxl2b, Psap, Psat1, Psd3, Psd4, Psen1, Psen2, Psenen, Psip1, Psma1, Psma2, Psma3, Psma4, Psma5, Psma6, Psmb1, Psmb2, Psmb3, Psmb4, Psmb5, Psmb6, Psmb7, Psmb9, Psmc1, Psmc3,
Psmc4, Psmc5, Psmc6, Psmd1, Psmd11, Psmd12, Psmd13, Psmd14, Psmd2, Psmd3, Psmd4, Psmd5, Psmd6, Psmd7, Psmd8, Psmd9, Psme2, Psme3, Psme3ip1, Psme4, Psmf1, Psmg1, Psmg2, Psmg3, Psmg4,
Pspc1, Psph, Pstk, Pstpip2, Ptbp1, Ptbp3, Ptcd1, Ptcd3, Ptch1, Ptch2, Ptdss1, Ptdss2, Pten, Pter, Ptf1a, Ptger4, Ptges, Ptges2, Ptges3l, Ptgfrn, Ptgr2, Ptgr3, Ptgs2, Ptk2, Ptk2b,
Ptk7, Ptma, Ptms, Ptn, Ptov1, Ptp4a1, Ptp4a2, Ptpa, Ptpn1, Ptpn11, Ptpn12, Ptpn13, Ptpn14, Ptpn18, Ptpn2, Ptpn21, Ptpn22, Ptpn23, Ptpn3, Ptpn4, Ptpn6, Ptpra, Ptprd, Ptprf, Ptprg,
Ptprj, Ptprk, Ptprn2, Ptprs, Ptprt, Ptrh2, Ptrhd1, Pts, Pttg1, Pttg1ip, Pttg1ip2, Ptx3, Puf60, Pum2, Pum3, Purb, Purg, Pus1, Pus10, Pusl1, Pvr, Pwp1, Pwwp2a, Pwwp3a, Pxdc1,
Pxdn, Pxylp1, Pycr1, Pycr2, Pygb, Pygl, Pygo2, Pym1, Pyroxd1, Pyurf, Qars1, Qdpr, Qpctl, Qrich1, Qrsl1, Qser1, Qsox2, Qtman, Qtrt2, R3hcc1, R3hcc1l, R3hdm1, R3hdm2, Rab10, Rab11a
